Organism: Homo sapiens
Source: GenCC gene-disease validity submissions

Genes (1):
- SERPINA1 (serpin family A member 1): limited (autosomal recessive, Genomics England PanelApp); strong (autosomal recessive, Genomics England PanelApp); strong (autosomal recessive, Labcorp Genetics (formerly Invitae)) PMID:20301692 PMID:21248733; supportive (autosomal recessive, Orphanet) PMID:20301692; 1 more

Disease: alpha 1-antitrypsin deficiency
Identifier: MONDO:0013282
